Organism: Mus musculus
Source: miEAA, GO Annotations indirect mature

microRNAs (10):
mmu-let-7b-5p, mmu-miR-10a-5p, mmu-miR-10b-5p, mmu-miR-1192, mmu-miR-290a-5p, mmu-miR-292a-5p, mmu-miR-339-5p, mmu-miR-377-3p, mmu-miR-495-3p, mmu-miR-706

microRNA set: adrenergic receptor activity (GO:0004935)
